Set: CD81
Species: Homo sapiens
Database: Harmonizome dataset Pathway Commons Protein-Protein Interactions
Description: CD81 molecule. The protein encoded by this gene is a member of the transmembrane 4 superfamily, also known as the tetraspanin family. Most of these members are cell-surface proteins that are characterized by the presence of four hydrophobic domains. The proteins mediate signal transduction events that play a role in the regulation of cell development, activation, growth and motility. This encoded protein is a cell surface glycoprotein that is known to complex with integrins. This protein appears to promote muscle cell fusion and support myotube maintenance. Also it may be involved in signal transduction. This gene is localized in the tumor-suppressor gene region and thus it is a candidate gene for malignancies. Two transcript variants encoding different isoforms have been found for this gene. [provided by RefSeq, Jul 2014] (NCBI Entrez Gene Database, 975)
Link: http://www.ncbi.nlm.nih.gov/gene/975
Set type: interacting protein
Association: protein-protein associations from low-throughput or high-throughput protein-protein interaction data
Measurement: association by data aggregation

Genes (317):
ABO, ACTB, ACTG1, ACTN1, ACTN4, ADAM10, ADRB2, AKT1, ALYREF, ANP32B, ANXA11, ANXA6, AP2B1, AP3D1, AP3S1, ARF1, ARF5, ARHGEF7, ATP5F1A, ATP5PO, CAND1, CAPZA1, CCT3, CCT4, CD19,
CD4, CD44, CD46, CD53, CD63, CD82, CD9, CDC42, CDC42BPB, CDK1, CFL1, CFL2, CHMP4B, CLDN3, CLTC, CMSS1, CNN2, COPB1, COPZ1, CPNE1, CPSF6, CR2, CRIP1, CSE1L, CSK,
CSNK2B, CTSC, DAAM1, DDX17, DDX3X, DDX3Y, DDX5, DHX15, DLG5, DNM2, DYNC1LI1, EEF1A1, EEF1A2, EEF1D, EIF3A, EIF3B, EIF3C, EIF3CL, EIF3E, EIF3F, EIF3G, EIF3H, EIF3I, EIF3K, EIF3L,
EIF4A1, EIF4A2, EML4, EPB41L2, EWSR1, EZR, FAU, FEN1, FLNA, FLNB, FLNC, FUBP1, G3BP1, GALK1, GAPDH, GET4, GGT1, GLP1R, GUCD1, H1-1, H1-2, H1-3, H1-4, H2BC1, H2BC11,
H2BC12, H2BC13, H2BC14, H2BC15, H2BC17, H2BC18, H2BC3, H2BC5, H2BC7, H2BC9, H3-3A, H3-4, H3C15, H3C2, HLA-A, HLA-B, HLA-DRB1, HNRNPA1, HNRNPA2B1, HNRNPA3, HNRNPD, HNRNPH1, HNRNPK, HNRNPM, HNRNPU,
IBTK, IFIT5, IFITM1, IGLL1, IGSF8, IMMT, INO80B, INPP4A, IPO7, IQGAP1, IQGAP2, ITGA2, ITGA3, ITGA4, ITGA6, ITGB1, ITGB4, JAK3, KHDRBS1, KHSRP, KIF5B, KIT, KPNB1, LASP1, LDHA,
LRRC47, LRRC57, LRRFIP1, LUC7L2, MAGED2, MAP4, MARCKSL1, MCAM, MCM5, MME, MS4A1, MSN, MTHFD1, MX1, MYH14, MYH9, MYL12A, MYL6, MYL6B, MYO1D, MYOC, NAA15, NACA, NAMPT, NONO,
NOP9, NPM1, NUCLEOLIN, NUDT21, PABPC1, PCBP1, PCBP2, PDCD4, PDIA6, PFKP, PI4KA, PKM, PKN1, PLEC, PLXNB2, PRRC1, PTGFRN, RAB11A, RAB1A, RAB21, RAB5B, RAB5C, RAB7A, RAB8A, RABL6,
RAC1, RAC2, RACK1, RALB, RANGAP1, RBBP4, RBBP6, RDX, RGPD6, RHOC, RHOG, RNF128, RPL11, RPL12, RPL13, RPL17, RPL22, RPL23A, RPL24, RPL27, RPL27A, RPL31, RPL35, RPL4, RPL5,
RPL6, RPLP0, RPLP2, RPRD1B, RPS13, RPS14, RPS15, RPS16, RPS18, RPS19, RPS2, RPS23, RPS25, RPS28, RPS3, RPS3A, RPS4X, RPS4Y1, RPS6, RPS8, RPS9, RTF1, SAMHD1, SARNP, SEPTIN11,
SEPTIN2, SEPTIN7, SEPTIN9, SERBP1, SERPINB9, SET, SF3B3, SFPQ, SHC1, SLC3A2, SLC44A1, SLK, SLX9, SNRPB, SNRPC, SNRPD1, SNRPD3, SNX2, SPTAN1, SPTBN1, SRP14, SRP54, SRP68, SRP72, SRSF3,
SRSF8, SSRP1, STK10, STX3, SUPT16H, SYNCRIP, TFRC, TMPO, TPD52, TRAF6, TRAPPC3, TRIM28, TSLIG3B, TSPAN14, TSPAN4, TSPAN9, TUBA1A, TUBA1B, TUBA1C, TUBA3C, TUBA3E, TUBA4A, TUBA8, TUBB, TUBB2A,
TUBB2B, TUBB3, TUBB4A, TUBB4B, TUBB6, TUBE1, TUFM, UBC, UBXN1, VKORC1, VPS4B, VSNL1, WARS1, WASHC2C, WASHC3, WASHC4, ZBTB16
